Organism: Saccharomyces cerevisiae S288C
Source: Alliance of Genome Resources disease annotations
Evidence codes: IEA electronic annotation

Associated genes (1):
- NOP13 (Nop13p): implicated via orthology, IEA based on HNRNPA1 (Hsa)

Disease: HTLV-1-associated myelopathy/tropical spastic paraparesis
A viral infectious disease that results in inflammation located in spinal cord, has material basis in human T-cell leukemia virus type 1 (Deltaretrovirus priTlym1), which is transmitted by sexual contact, and transmitted by breast feeding. The infection has symptom spastic weakness of both legs, has symptom muscle stiffness, has symptom sensory disturbance, and has symptom spasms.
Identifier: DOID:321
Synonyms: familial spastic paraparesis, HTLV-1-associated; HAM; HAM/TSP; HTLV-1-associated myelopathy; HTLV-1-associated myelopathy/tropical spastic paraparesis; HTLV-associated myelopathy
Parent terms: is a myelitis; is a Spastic Paraparesis; is a HTLV-I Infections
